GAD Gene-Disease Associations
Organism: Homo sapiens
Source: Harmonizome
Gene-disease associations curated from genetic association studies

HLA-DRB1, LTA, TNF, TNFRSF1A, TNFRSF1B (myelopathy, htlv-1 associated; disease cluster belonging to disease group immune (Genetic Association Database))
IL1A, IL1B, IL1R1, IL36R, IL1RN (occupational diseases; osteoarthritis; disease cluster belonging to disease group aging (Genetic Association Database))
PRKG1 (personality ; adhd; disease cluster belonging to disease group psych (Genetic Association Database))
IL1B, TLR4 (hepatitis b; liver cirrhosis; disease cluster belonging to disease group infection (Genetic Association Database))
COL11A2, COL2A1, COL9A2, COL9A3, IL1B (disc degeneration; disease cluster belonging to disease group aging (Genetic Association Database))
APC, KRAS, TP53 (chromosomal instability; colonic neoplasms; disease cluster belonging to disease group cancer (Genetic Association Database))
TP53 (chromosome aberrations; keratosis; disease cluster belonging to disease group unknown (Genetic Association Database))
RYR1 (cores and rods is associated; disease cluster belonging to disease group other (Genetic Association Database))
CTLA4 (soluble cytotoxic t lymphocyte-associated antigen-4; disease cluster belonging to disease group metabolic (Genetic Association Database))
CNR1 (depression in parkinson's disease; disease cluster belonging to disease group psych (Genetic Association Database))
PCDH19, SCN1A (epilepsies, myoclonic)
APOE (atrophy; dementia; disease cluster belonging to disease group unknown (Genetic Association Database))
APOE, F13A1, F13B, F2, F5, MTHFR (aneurysmal subarachnoid hemorrhage; disease cluster belonging to disease group cardiovascular (Genetic Association Database))
CTLA4, PDCD1 (autoimmune diseases; biliary cirrhosis; liver cirrhosis, biliary; disease cluster belonging to disease group immune (Genetic Association Database))
FAAH (problem drug use; disease cluster belonging to disease group chemdependency (Genetic Association Database))
ESR2 (menstrual disorders; disease cluster belonging to disease group reproduction (Genetic Association Database))
CAPN3, DMD, DUX4, FKTN (muscular dystrophy; A myopathy is characterized by progressive skeletal muscle weakness degeneration. (Human Disease Ontology, DOID_9884))
IL1A, IL1B, IL1RN (dermatitis, irritant;; disease cluster belonging to disease group immune (Genetic Association Database))
LPIN1 (metabolic phenotypes; disease cluster belonging to disease group metabolic (Genetic Association Database))
GDAP1, NEFL (charcot-marie-tooth neuropathy; disease cluster belonging to disease group other (Genetic Association Database))
POR (cytochrome p450 oxidoreductase; disease cluster belonging to disease group pharmacogenomic (Genetic Association Database))
IL4, IL4R, NPHS1, STAT6 (minimal change nephrotic syndrome; disease cluster belonging to disease group renal (Genetic Association Database))
UGT1A1, UGT1A9 (hyperbilirubinemia; hepatocellular carcinoma; disease cluster belonging to disease group metabolic (Genetic Association Database))
RB1 (retinoblastoma is associated; disease cluster belonging to disease group other (Genetic Association Database))
VDR (sex-dependent growth; disease cluster belonging to disease group metabolic (Genetic Association Database))
TP53 (tumour progression; disease cluster belonging to disease group cancer (Genetic Association Database))
DMPK (chromosome disorders; myotonic dystrophy; disease cluster belonging to disease group unknown (Genetic Association Database))
RET (cutaneous lichen amyloidosis.; disease cluster belonging to disease group other (Genetic Association Database))
ADIPOQ, TNF (glucose tolerance; adiponectin; disease cluster belonging to disease group metabolic (Genetic Association Database))
AGTR1, APOE, GNB3, LDLRAP1 (hypercholesterolemia; myocardial infarction; disease cluster belonging to disease group metabolic (Genetic Association Database))
